Disease: hereditary multiple exostoses
Species: Drosophila melanogaster
Database: Alliance of Genome Resources disease annotations
Description: An exostosis that has material basis in a mutation on the genes EXT1, EXT2 and EXT3 which results in multiple bony spurs throughout a child's growth.
Identifier: DOID:206
Synonyms: Bessel-Hagen disease; diaphyseal aclasis; Familial Exostoses; Familial Exostosis; Hereditary Deforming Chondrodysplasia; Hereditary Deforming Chondrodysplasias
Parent terms: is a autosomal dominant disease; is a exostosis; is a Osteochondromatosis; is a Hereditary Neoplastic Syndromes
Child terms with annotated genes: metachondromatosis (1)
Evidence codes: IEA electronic annotation

Associated genes (3):
- sotv (sister of tout-velu): implicated via orthology, IEA based on Ext2 (Mmu), ext2 (Dre)
- ttv (tout-velu): implicated via orthology, IEA based on EXT1 (Hsa), Ext1 (Mmu), rib-1 (Cel)
- botv (brother of tout-velu): implicated via orthology, IEA based on rib-2 (Cel)

Further genes annotated to more specific terms (1):
csw
